# retinoblastoma

Organism: Homo sapiens
Source: DISEASES (Jensen lab), knowledge channel; confidence from 1 to 5

A retinal cell cancer and malignant neoplasm of retina and neuroblastoma and neuroendocrine tumors that derives from the tissues of the retina.

Genes annotated directly (3):
- AADAC (arylacetamide deacetylase): confidence 5, MedlinePlus
- MYCN (MYCN proto-oncogene, bHLH transcription factor): confidence 5, MedlinePlus
- RB1 (RB transcriptional corepressor 1): confidence 5, MedlinePlus

Identifier: DOID:768
Synonyms: eye cancer, retinoblastoma; neuroblastoma of retina; RB; RB1; RB - retinoblastoma; Retinal Glioblastoma
Parent terms: is a astroblastoma; is a retinal cell cancer
